Disease: RETINITIS PIGMENTOSA AND ERYTHROCYTIC MICROCYTOSIS
Species: Homo sapiens
Database: Rat Genome Database disease ontology annotations
Identifier: DOID:9002040
Synonyms: RPEM
Parent terms: is a retinitis pigmentosa
Evidence codes: IAGP association of genotype and phenotype

Genes annotated directly (1):
- TRNT1 (tRNA nucleotidyl transferase 1): IAGP from OMIM; IAGP from ClinVar PMID:24033266; IAGP from ClinVar PMID:25193871; 4 more
